Organism: Rattus norvegicus
Source: miEAA, GO Annotations indirect mature

microRNAs (1):
- rno-miR-130b-3p

microRNA set: negative regulation of T cell differentiation (GO:0045581)
